Gene list: PMC2528153-6604546x2.xls-Tabella UP-Symbol
Species: Homo sapiens
Database: Enrichr library Rummagene signatures
Study: PMC2528153
Set type: gene sets mined from supplementary tables of open-access papers
Resource: https://rummagene.com/

Labelled up (302):
ABRACL, ACOT7, ACSL3, ADGRG1, ADM, AKR1C1, AKR1C2, AKR1C3, AKR1C4, ALOX5AP, ANP32E, AP1S2, APOBEC3B, APOBEC3D, APOBEC3F, APOBEC3G, APOBEC3H, ARPC5L, ATAD2, ATP6V0E2, BAIAP2L1, BCAT1, BNIP3, BRI3BP, BSPRY,
BST2, BZW2, C1QB, CALML4, CARMIL1, CBS, CBX5, CCNB1, CCNE2, CD163, CD24, CD47, CDC42SE1, CDH1, CDK16, CENPF, CENPK, CENPL, CENPN, CENPU, CENPW, CHD7, CHEK1, CHMP4C, CKAP2,
CKS2, CLDN3, COXFA4L2, CPD, CSTA, CSTB, CTHRC1, CTSC, CTSL, CTSV, CXADR, CXCL1, CXCL10, CXCL2, CXCL3, CYP4X1, DDIT4L, DEPTOR, DHCR24, DHTKD1, DIAPH3, DSC2, DSG2, DSP, DTL,
E2F3, E2F5, ECT2, EIF4EBP1, EIF5A, EIF5AL1, ELF3, ELOVL6, ENAH, ENAM, ENO1, EPB41L4B, EPCAM, ERBB3, ERO1A, ESRP1, ESRRG, F11R, F2RL1, FAM110C, FAM199X, FANCD2, FANCI, FASN, FCGR2A,
FEN1, FOLH1, FOLH1B, FOXC1, FOXQ1, FZD8, GALNT3, GCH1, GCLM, GCNT2, GDA, GDF15, GGCX, GGH, GINS1, GMDS, GNAS, GPC4, GPI, GRHL1, GRHL2, H1-2, H2AZ2, HAPLN3, HELLS,
HEY1, HGD, HILPDA, HMGA1, HMGA2, HMGB3, HOMER2, HOXB9, HSPA4L, HTATIP2, IDH1, IDH2, IFI27, IFI27L1, IFI27L2, IFI30, IL1R2, IRAK1, ISG15, ITGB2, JPT1, KCTD1, KLF5, KLHL14, KPNA2,
KRT18, KRT7, KRT8, KRTCAP3, LDHA, LILRA1, LILRA2, LILRA3, LILRA4, LILRA6, LILRB1, LILRB2, LILRB5, LMNB1, LRATD1, LRP4, LRP8, LRRC1, LYN, MAD2L1, MAL2, MAP2, MAP2K6, MAP7, MARVELD2,
MCM2, MFHAS1, MGAT4A, MMP9, MREG, MTCH2, MTHFD2, MUC1, MX1, MX2, MYCN, MYO5B, MYO6, NCALD, NDC1, NEDD4L, NFE2L3, NQO1, NSD2, NUSAP1, OAS1, OAS2, OAS3, OCIAD2, OCLN,
ORC6, PAX8, PCCB, PCDH7, PCGF5, PCLAF, PDIA4, PDK1, PDXK, PGD, PGK1, PHGDH, PHLDA1, PHLDA2, PIK3R3, PKM, PLS1, PPIF, PRC1, PROM2, PROSER2, PRSS8, PSAT1, PSMB4, QSOX1,
RAB11FIP1, RAB25, RAB3IP, RACGAP1, RAD51AP1, RDH10, RPS11, S100A10, S100A11, SACK1H, SAMHD1, SBSPON, SCD, SCNN1A, SEC14L1, SELENOI, SEMA3F, SERPINA1, SERPINB1, SFN, SGO2, SHCBP1, SIX4, SKAP2, SLC25A33,
SLC26A2, SLC31A1, SLC38A1, SLC39A11, SLC39A4, SMC4, SOD2, SORT1, SOX9, SPAG5, SPINT1, SPP1, SQLE, STAT1, STAU2, STC1, STIL, SULF1, SYAP1, SYNCRIP, TACSTD2, TAGLN2, TALDO1, TBC1D7, TCAIM,
TDRKH, TFF3, TFRC, TGFA, TIMELESS, TKT, TM7SF2, TMPRSS3, TNFAIP6, TNFSF13B, TPD52, TPK1, TRIB3, TRIP13, TSPAN1, TSPAN13, TUBB2B, TYMS, UBE2S, UCHL1, UCP2, UHRF1, VAMP8, VAV3, VTCN1,
XPR1, ZWINT
